Rap protein signal transduction
Dictyostelium discoideum, Gene Ontology annotations

An intracellular signaling cassette in which a small monomeric GTPase of the Rap subfamily relays a signal.

Identifier: GO:0032486
Parent terms: is a small GTPase-mediated signal transduction
Aspect: biological process
Evidence codes: IEA electronic annotation; IMP mutant phenotype

Genes annotated directly (3):
- DDB_G0271806 (RapGAP/RanGAP domain-containing protein): involved in, IMP (has input rapA; part of aggregation involved in sorocarp development) PMID:19284976
- gefQ (Ras guanine nucleotide exchange factor Q): involved in, IMP (has input rapA) PMID:25298405
- rapA (Ras GTPase): involved in, IEA
